Organism: Danio rerio
Source: Alliance of Genome Resources curated wild-type expression
Aspect: zebrafish anatomy

Genes expressed here (19):
- desma (desmin a): (Larval:Protruding-mouth, RNA in situ) PMID:33820917; (Larval:Day 5, RNA in situ) PMID:33820917
- desmb (desmin b): (Larval:Day 5, RNA in situ) PMID:33820917; (Larval:Protruding-mouth, RNA in situ) PMID:33820917
- en2a (engrailed homeobox 2a): (Pharyngula:Prim-15, RNA in situ) PMID:17166927
- gpatch3 (G-patch domain containing 3): (Larval:Day 4, immunohistochemistry) PMID:28397860
- lbx2 (ladybird homeobox 2): (Hatching:Long-pec, RNA in situ) PMID:24662046
- lepr (leptin receptor): (Larval:Day 4, RNA in situ) PMID:19941865; (Larval:Protruding-mouth, RNA in situ) PMID:19941865; 1 more
- mir133b (microRNA 133b): (Larval:Protruding-mouth, RNA in situ) PMID:27471470
- myf5 (myogenic factor 5): (Hatching:Long-pec, RNA in situ) PMID:17007832; (Larval:Protruding-mouth, RNA in situ) PMID:19409884; 1 more
- myod1 (myogenic differentiation 1): (Pharyngula:Prim-25, RNA in situ) PMID:17007832; (Pharyngula:Prim-25, RNA in situ) PMID:19409884; 2 more
- myog (myogenin): (Pharyngula:Prim-25, RNA in situ) PMID:17007832; (Hatching:Long-pec, RNA in situ) PMID:19409884
- pdlim3a (PDZ and LIM domain 3a): (Hatching:Long-pec, RNA in situ) PMID:17045553
- pdlim3b (PDZ and LIM domain 3b): (Hatching:Long-pec, RNA in situ) PMID:17045553; (Pharyngula:Prim-15, RNA in situ) PMID:17045553
- rbm24a (RNA binding motif protein 24a): (Larval:Protruding-mouth, RNA in situ) PMID:25170925
- rbm24b (RNA binding motif protein 24b): (Larval:Protruding-mouth, RNA in situ) PMID:25170925
- sgcd (sarcoglycan, delta (dystrophin-associated glycoprotein)): (Hatching:Long-pec, RNA in situ) PMID:16650823; (Larval:Protruding-mouth, RNA in situ) PMID:16650823; 1 more
- six1b (SIX homeobox 1b): (Larval:Protruding-mouth, RNA in situ) PMID:19409884
- srfa (serum response factor a): (Hatching:Long-pec, RNA in situ) PMID:10330504
- tfeb (transcription factor EB): (Larval:Protruding-mouth, RNA in situ) PMID:21932325
- unc45b (unc-45 myosin chaperone B): (Larval:Protruding-mouth, RNA in situ) PMID:17586488

Further genes annotated to more specific terms (43):
mdga2a, en2b, actn2b, ret, apobec2a, tnni1b, col22a1, smyhc1l, myhc4, tnni4b.2, actn3a, thbs4b, smyhc1, col1a1a, myhz2, myhz1.2, ttn.2, myhz1.1, pdlim5a, actn3b, limk2, tnnt2c, smyhc2, tnni2a.4, scxb,
sema3aa, msc, hspb1, tnmd, tcf21, homer1b, tnnt3b, myha, pdlim7, smyhc3, lbx1a, tnnt3a, ptp4a3a, scxa, tnnc1b, myl2a, igf3, hhip

Structure: mandibular muscle
Muscle that are part of the  mandibular arch (pharyngeal arch 1).
Identifier: ZFA:0000236
Synonyms: mandibular muscles
Parent terms: is a head muscle; part of pharyngeal musculature; part of pharyngeal arch 1
Child terms with annotated genes: intermandibularis (8); levator arcus palatini (18); dilatator operculi (11); sternohyoid (32); adductor mandibulae (22); constrictor dorsalis (5)
